# Layer 4 cell, Prefrontal cortex

Organism: Homo sapiens
Source: CellMarker 2.0
Tissue: Prefrontal cortex
Condition: normal

Marker genes (1):
- RORB (RAR related orphan receptor B): experiment (PMID 34599305)

Papers: Regulation of prefrontal patterning and connectivity by retinoic acid. Nature 2021 (PMID 34599305)
